Organism: Homo sapiens
Source: Enrichr library Rummagene transcription factors
Set type: gene sets mined from supplementary tables of open-access papers
Resource: https://rummagene.com/

Genes (19):
NID2, OGDHL, MLLT1, NPY, LMX1A, MYF6, NPHS1, NXPH1, NEFM, MYBPC1, NELL1, OSBPL2, NLGN1, MAB21L1, MAP9, OXCT2, MEF2C, LRRTM1, MPO

Gene set: PMC3960142-pone.0091905.s003.docx-0-LHX9 LHX9
Study: PMC3960142
